Trichohepatoenteric Syndrome
Homo sapiens, DisGeNET, all sources

UMLS: C1857276
Class: Disease or Syndrome

Score 0.3 or more (2):
SKIC3, SKIC2

Score 0.1 to 0.3 (4):
AVP FMR1 HSD11B2 TP53

Score below 0.1, mostly text-mined (417):
PTCH1 PTH RET THRB MECP2 MEN1 PTHLH AR IGF1 IL6 MRC1 VEGFA NLRP3 AMH CYP17A1 FH FMR1 GH1 MSH6 INSR KCNQ1 LOXL1 LPL MSH2 SLC26A4
PMS2 POMC RNU1-4 SCN5A TBX1 TBCE TNF VDR VHL ADIPOQ DICER1 NSD1 EHMT1 SHANK3 SNORD116@ ACTG2 ADRB1 APC AQP4 ATM ATRX BBS2 FOXL2 BUB1B CREBBP
CRP CYP19A1 ACE EDA EGF ELN EP300 FBN1 GATA2 GLI3 IFNG KCNJ2 LEP LMX1B MC2R PAX2 ABCB4 REN SOX10 TRIM21 TKT TWIST1 UBE3A VWF CXCR4
KMT2D TP63 ZEB2 TXNRD2 PDLIM5 RAI1 POLR3A FOXP3 TRPV6 NUFIP2 HPSE2 B3GLCT FLCN FMR1-IT1 ACTB AGTR1 AHSG ANPEP SLC25A4 APOE FAS STS ATR AVPR2 BCKDHA
BCL2 BDNF BRCA1 BRCA2 CAD CALR CBR1 CD6 CD34 CD59 CDC42 CDK4 CHGA CHRM1 LYST COL1A1 COL1A2 COL2A1 COL3A1 COL4A5 CRKL SLC25A10 CTNNB1 CYP2B6 CYP11A1
CYP11B1 CYP11B2 CYP21A2 DCX TIMM8A DGCR DHCR7 DIO3 DLD DLX5 DLX6 DNMT3B DRD2 DRD3 TOR1A EDNRA EEC1 EIF2S3 ENG EPHX1 ERCC3 ERCC6 EYA1 F2 F9
FANCC ACSL3 FGD1 FGF3 FGFR3 FGFR2 FOXC1 FLT1 FSHB FTL GABRG2 GALT GATA1 GATA3 GBA1 GEM GHR GHRHR CBLIF GJA1 GPC3 GLI1 GNAS GRK5 GPT
GRIK2 NR3C1 HLA-DRB5 HMGN1 HMOX2 HPGD HTC2 IDS IGF2 IL1A IL1B IL2 IL4 IL17A CXCL10 INS INSL4 KCNH2 KCNJ1 KCNQ2 KDR KIR3DL1 KRT8 LIF LIG1
LRP5 SH2D1A EPCAM MAG MAOA MAP6 MAS1 MC4R MEST MLH1 NR3C2 MMP2 MT-ATP6 MT-ATP8 MUTYH MYH9 MYH11 MYLK MYO5B NBN NDUFAB1 NOS3 NOTCH3 NTRK1 OCRL
TNFRSF11B OTC PAFAH1B1 SERPINE1 CNTN3 PRKN PDE3A PGF PIGA PIK3CA PITX2 PKP1 POLA1 POLG PON1 POR PPARG PTPA MAPK1 PRNP PTEN PTGS2 PTX3 PEX2 RAD51
RASA1 RBBP8 RPE65 RPS6 RPS19 RYR1 RYR2 SCN1A SCN4A CCL11 CXCL12 SDHD SKI SLC5A2 SLC16A2 SMARCB1 SMARCE1 SOD1 SOX2 SREBF1 RO60 SST STK11 TBX5 TCN2
TCOF1 TECTA TFPI TFRC TH THPO NKX2-1 TNFRSF1B TNXB TRH TRPS1 TSHR TSPY1 TTF1 TTR SLC35A2 UROD CLRN1 KDM6A UVRAG WFS1 NSD2 WNT7A ZFP36 CNBP
MKRN3 ZNF217 NPHS2 ALMS1 TUBA1A FGF23 HMGA2 MIA MKKS SMC1A PLA2G6 TNKS SLC4A4 SUCLA2 ST3GAL5 SGCE SMC3 SLC33A1 LGI1 EIF2AK3 CHST3 BAG3 GOSR2 LPIN2 KMT2B
MAFB ABCB6 HUWE1 PQBP1 ZMPSTE24 TUBA1B SLC9A6 AGPAT2 CTCF MORF4 CKAP4 KCNQ1OT1 SPINK5 TREX1 B4GALT7 PUF60 SETX ABRAXAS2 SATB2 ADNP CCNDBP1 FTSJ1 LMOD1 NIPBL SETBP1
ZBTB20 CNNM4 MLH3 FOXP1 LGALS13 IL22 ARHGEF3 F11R CRBN IL23A LARP7 UGT1A1 AHI1 DARS2 RCBTB1 CHDH FERMT1 CHD7 NLRP2 POLR3B ATF7IP TTC7A SHROOM4 WDR35 TSHZ3
GBA2 MARK4 ZNF462 CPAT1 PROK2 SMOC1 XYLT2 IFIH1 STRA6 PORCN PLEKHF1 CDC73 MUL1 USB1 CEP290 COL18A1 FIP1L1 EPPK1 MFRP BUD13 MAEL DISP1 IL33 TMEM67 SYCE1
BTBD9 USH1G PROKR2 CNTN4 VPS13B CBLL2 ADAMTS18 ASXL1 RLS1 UBR1 RFX6 KANSL1 GOLGA6A MIR93 MIR597 PTLS PGR-AS1
